Organism: Drosophila melanogaster
Source: Alliance of Genome Resources curated wild-type expression

Genes expressed here (3):
- Antp (Antennapedia): (embryonic stage 12, immunohistochemistry) PMID:16453732; (embryonic stage 16, immunohistochemistry) PMID:16453732; 5 more
- mthl3 (methuselah-like 3): (third instar larval stage, RNA in situ) PMID:22711569
- Con (Connectin): (embryonic stage 14, RNA in situ) PMID:1363542

Further genes annotated to more specific terms (1):
Ubx

Structure: embryonic abdominal neuromere
Any embryonic neuromere (FBbt:00052717) that is part of some abdominal segment (FBbt:00000021).
Identifier: FBbt:00001092
Parent terms: is a embryonic VNC neuromere; is a abdominal neuromere; part of embryonic abdominal segment
Child terms with annotated genes: embryonic abdominal 1 neuromere (2); embryonic abdominal 2 neuromere (1); embryonic abdominal 3 neuromere (1); embryonic abdominal 4 neuromere (1); embryonic abdominal 5 neuromere (1); embryonic abdominal 6 neuromere (1); embryonic abdominal 7 neuromere (1)
